Organism: Homo sapiens
Source: DisGeNET, all sources
Class: Sign or Symptom

Score 0.3 or more (3):
SLC6A5 BCHE HTR1A

Score 0.1 to 0.3 (171):
CHAT MECP2 ALPL ATP1A3 GLRA1 PHOX2B SLC5A7 ABCA3 ACY1 ARL3 ASCL1 ATP5F1A DST BTD BUB1 BUB1B CAMK2B CLCN7 COL13A1 COX15 CPT2 CRYAB CTSD ECHS1 EDN3
FBN1 FBP1 GBA1 GDNF GLUL GNAI3 HMGCL HSPD1 HSPG2 KCNQ2 KIF5A LIFR MT-ATP6 MT-CO1 MT-CO2 MT-CO3 MT-ND1 MT-ND2 MT-ND3 MT-ND4 MT-ND5 MT-ND6 MT-TF MT-TH MT-TK
MT-TL1 MT-TQ MT-TS1 MT-TS2 MT-TV MT-TW MYO9A NDUFA2 COXFA4 NEB NDUFA9 NDUFA10 NDUFB8 NDUFS1 NDUFS2 NDUFS3 NDUFV1 NDUFS4 NDUFS8 NDUFV2 NEK1 NFIX NPHP1 OPA1 PCCA
PCCB PCK1 PDE6D PDHA1 PEX13 PLCB4 PRNP PEX5 RET SCN2A SDHA SFTPB SKI SLC6A9 SLC18A3 SLC25A1 SNAP25 SOX9 SURF1 VAMP1 TSPYL1 RBM10 OFD1 TNFSF11 BUB3
TRIP13 TRIP12 PLAA GABBR2 CEP57 CEP104 KIAA0586 KIAA0753 SCO2 GPHN TCIRG1 PIBF1 LIAS PLPBP ZNF423 KATNIP RPGRIP1L KAT6B NDUFAF3 TCTN3 B9D1 HTRA2 SNX10 NDUFA13 TACO1
TMEM216 TMEM138 LIPT1 AHI1 MKS1 RNF125 FOXRED1 ZC4H2 NDUFA12 INPP5E MCCC1 RARS2 CC2D2A TMEM237 CPLANE1 ALG8 NDUFAF5 TMEM231 TCTN1 CSPP1 TCTN2 CEP290 ARMC9 SLC19A3 TMEM107
TMEM67 NDUFAF2 CEP41 SLC52A3 TOE1 MTFMT NDUFA11 SYT2 NDUFAF6 AMER1 CEP120 ARL13B HYLS1 BRAT1 PTF1A FAM149B1 NDUFS7 KIF7 AGRN D2HGDH PET100

Score below 0.1, mostly text-mined (88):
- RPS19 (ribosomal protein S19)
- REM1 (RRAD and GEM like GTPase 1)
- TRPV1 (transient receptor potential cation channel subfamily V member 1)
- CRP (C-reactive protein)
- CEBPZ (CCAAT enhancer binding protein zeta)
- ACHE (acetylcholinesterase (Yt blood group))
- IDS (iduronate 2-sulfatase)
- MAP6 (microtubule associated protein 6)
- PTGER3 (prostaglandin E receptor 3)
- SCN4A (sodium voltage-gated channel alpha subunit 4)
- TH (tyrosine hydroxylase)
- CPAP (centrosome assembly and centriole elongation protein)
- A1BG (alpha-1-B glycoprotein)
- ACP3 (acid phosphatase 3)
- ANXA1 (annexin A1)
- ANXA5 (annexin A5)
- APOA2 (apolipoprotein A2)
- APOE (apolipoprotein E)
- AQP4 (aquaporin 4)
- ATP5F1E (ATP synthase F1 subunit epsilon)
- BGLAP (bone gamma-carboxyglutamate protein)
- CD59 (CD59 molecule (CD59 blood group))
- CHIT1 (chitinase 1)
- LYST (lysosomal trafficking regulator)
- CNR2 (cannabinoid receptor 2)
- COMT (catechol-O-methyltransferase)
- CST3 (cystatin C)
- CTH (cystathionine gamma-lyase)
- DAO (D-amino acid oxidase)
- ACE (angiotensin I converting enzyme)
- LPAR1 (lysophosphatidic acid receptor 1)
- EGR2 (early growth response 2)
- EPO (erythropoietin)
- FCN2 (ficolin 2)
- FGF12 (fibroblast growth factor 12)
- GCHFR (GTP cyclohydrolase I feedback regulator)
- GRIN2B (glutamate ionotropic receptor NMDA type subunit 2B)
- HNRNPU (heterogeneous nuclear ribonucleoprotein U)
- HSPA4 (heat shock protein family A (Hsp70) member 4)
- IL6 (interleukin 6)
- IL12A (interleukin 12A)
- KCNK3 (potassium two pore domain channel subfamily K member 3)
- MC4R (melanocortin 4 receptor)
- MNAT1 (MNAT1 component of CDK activating kinase)
- REG3A (regenerating family member 3 alpha)
- POMC (proopiomelanocortin)
- PRKAA1 (protein kinase AMP-activated catalytic subunit alpha 1)
- RAPSN (receptor associated protein of the synapse)
- SHBG (sex hormone binding globulin)
- SLC2A1 (solute carrier family 2 member 1)
- SLC5A3 (solute carrier family 5 member 3)
- TRH (thyrotropin releasing hormone)
- VCAM1 (vascular cell adhesion molecule 1)
- COLQ (collagen like tail subunit of asymmetric acetylcholinesterase)
- CDK5R1 (cyclin dependent kinase 5 regulatory subunit 1)
- ASAP2 (ArfGAP with SH3 domain, ankyrin repeat and PH domain 2)
- SELENBP1 (selenium binding protein 1)
- ZBED1 (zinc finger BED-type containing 1)
- KIF20B (kinesin family member 20B)
- MPHOSPH10 (M-phase phosphoprotein 10)
- MRPS30 (mitochondrial ribosomal protein S30)
- PAPOLA (poly(A) polymerase alpha)
- PDAP1 (PDGFA associated protein 1)
- TUSC2 (tumor suppressor 2, mitochondrial calcium regulator)
- KIF1B (kinesin family member 1B)
- HEY2 (hes related family bHLH transcription factor with YRPW motif 2)
- SOSTDC1 (sclerostin domain containing 1)
- SGSM3 (small G protein signaling modulator 3)
- CXXC1 (CXXC finger protein 1)
- ASAP1 (ArfGAP with SH3 domain, ankyrin repeat and PH domain 1)
- PIGT (phosphatidylinositol glycan anchor biosynthesis class T)
- CCHCR1 (coiled-coil alpha-helical rod protein 1)
- FEV (FEV transcription factor, ETS family member)
- MTPAP (mitochondrial poly(A) polymerase)
- FERMT1 (FERM domain containing kindlin 1)
- SLC12A5 (solute carrier family 12 member 5)
- PGAP1 (post-GPI attachment to proteins inositol deacylase 1)
- CDCA5 (cell division cycle associated 5)
- DBA2 (Diamond-Blackfan anemia 2)
- NLRP3 (NLR family pyrin domain containing 3)
- TPH2 (tryptophan hydroxylase 2)
- VPS13B (vacuolar protein sorting 13 homolog B)
- NALCN (sodium leak channel, non-selective)
- COPD (Pulmonary disease, chronic obstructive, severe early-onset)
- MIR126 (microRNA 126)
- SNORD116@
- LINC01672 (long independently transcribed non-coding RNA 1672)
- UPK3B (uroplakin 3B)

Disease: Apnea
UMLS: C0003578
